MORN2 (Homo sapiens): relations recorded in MSigDB transcription factor motif sets

MORN2 has its expression controlled by ELK1; FOXO4; LEF1; RFX1.